Organism: Homo sapiens
Source: Human Phenotype Ontology gene annotations
Further genes annotated only to more specific terms: 737

Genes with this phenotype in their diseases (17):
- MYO5B (myosin VB): Microvillus inclusion disease (ORPHA:2290, frequent)
- ADAMTS13 (ADAM metallopeptidase with thrombospondin type 1 motif 13): congenital thrombotic thrombocytopenic purpura (OMIM:274150)
- SLC22A12 (solute carrier family 22 member 12): Hereditary renal hypouricemia (ORPHA:94088, frequent)
- PRF1 (perforin 1): Familial hemophagocytic lymphohistiocytosis (ORPHA:540, frequent)
- PHYH (phytanoyl-CoA 2-hydroxylase): adult Refsum disease (OMIM:266500, occasional)
- STX11 (syntaxin 11): Familial hemophagocytic lymphohistiocytosis (ORPHA:540, frequent)
- MDM2 (MDM2 proto-oncogene): Well-differentiated liposarcoma (ORPHA:99971, occasional)
- UNC13D (unc-13 homolog D): Familial hemophagocytic lymphohistiocytosis (ORPHA:540, frequent)
- TTR (transthyretin): ATTRV30M amyloidosis (ORPHA:85447, frequent)
- HOGA1 (4-hydroxy-2-oxoglutarate aldolase 1): Primary hyperoxaluria type 3 (ORPHA:93600, very frequent)
- CDK4 (cyclin dependent kinase 4): Well-differentiated liposarcoma (ORPHA:99971, occasional)
- STXBP2 (syntaxin binding protein 2): Familial hemophagocytic lymphohistiocytosis (ORPHA:540, frequent)
- SLC2A9 (solute carrier family 2 member 9): Hereditary renal hypouricemia (ORPHA:94088, frequent)
- HMGA2 (high mobility group AT-hook 2): Well-differentiated liposarcoma (ORPHA:99971, occasional)
- ELP1 (elongator acetyltransferase complex subunit 1): Riley-Day syndrome (OMIM:223900)
- PEX7 (peroxisomal biogenesis factor 7): adult Refsum disease (OMIM:266500, occasional)
- STX3 (syntaxin 3): Microvillus inclusion disease (ORPHA:2290, frequent)

Phenotype: Abnormal renal physiology
An abnormal functionality of the kidney.
Identifier: HP:0012211
Synonyms: Abnormal kidney function; Abnormal renal function; Abnormality of renal physiology; Kidney function issue; Renal functional abnormality
Parent terms: is a Abnormality of the kidney; is a Abnormality of the urinary system physiology
Child terms with annotated genes: Renal insufficiency (445); Nephrotic syndrome (139); Nephropathy (103); Nephritis (155); Renal tubular dysfunction (134); Hematuria (194); Hemolytic-uremic syndrome (17); Abnormality of renal excretion (75); Abnormal glomerular filtration rate (32); Isothenuria (1); Impaired urinary acidification (1); Renovascular hypertension (28)
